egf
Homo sapiens, Harmonizome dataset Phosphosite Textmining Biological Term Annotations

Set type: biological term
Association: protein-biological term associations by occurrence of biological term in abstracts of publications describing phosphosite on protein
Measurement: association by text-mining

Genes (194):
H2BC3, STAR, INSR, AGTR1, PTPN6, SH3GL2, GRK2, TBC1D4, ERRFI1, G3BP1, ERBB3, FAS, SPRY2, KRT17, ADAM17, TGFB1I1, MARCKS, CDK1, KSR1, PLD2, CTNNA1, H3C1, PCNA, OPRD1, PIP5K1C,
ENAH, RET, SRC, ARHGEF7, CAPN2, STAT3, SHC1, RAF1, STX17, TRPC4, PXN, GSK3B, EZR, HBEGF, RPS6KA1, NOXA1, LIMA1, OPRM1, PGR, RPS6, ERBB4, AP2B1, ARHGEF4, PNPLA8, MAP2K4,
PTPN11, STAT1, BDKRB2, RPS6KA3, MVB12B, ACTN4, ESR1, MAPK14, CFL1, PLD1, CHN2, CXCR4, ESR2, ATF2, DOK2, PLCG2, ELK1, LCK, IQGAP1, IKBKB, STAT5B, DAPP1, H3-3B, GAB1, TOM1L1,
ARMC10, MAPK1, HGS, TH, PLSCR1, MMP14, FOXO3, RPS6KA5, USP8, PTK2B, AKT1, CAV2, EP300, SMAD3, PRKD1, AQP2, PAK2, PDGFRB, PLEC, PRKCD, PDE4D, PTK6, PTPRA, PLCD1, JUN,
EIF4EBP1, MAP2K1, KRT6C, MAPK7, JUND, PRKACA, VAV2, PTPRR, FHIT, SPHK2, ITGB4, GGA3, NR1I3, SCNN1B, CRK, CASP9, RGS16, CTNNB1, RHOB, ZFYVE16, PAK1, NFKBIA, SPRED2, NUMB, MAGEA11,
PDE4B, KHDRBS1, ATF1, MAPK15, GJA1, EGFR, RPS6KB1, PTK2, PIKFYVE, RASA1, NDFIP2, TNK2, FLOT2, SMAD2, PPARG, NR4A1, CBL, NOS1, BCL2L11, PDE4C, GPM6A, CCDC50, PRKCZ, HDAC6, ASAP3,
CAV1, TGM2, GAREM1, SMG9, ARHGDIA, MYH9, CREBBP, PLCG1, CTTN, AR, MVB12A, CASP8, SH2D3C, DAPK1, CDC42, MAPK8, SRPK1, TRPC6, CLTC, FOS, KCNJ4, MSN, BAD, FOXO1, PRKCE,
TBC1D1, MAPK3, STAT5A, VIPAS39, ANXA1, ARHGAP35, FGD1, KDR, KRT8, CARHSP1, DAZAP1, ERBB2, GSK3A, EXOC7, MYL12B, GRB2, CREB1, BTG2, RACK1
